Gene signatures from one study
Organism: Mus musculus
Source: MSigDB 2026.2.Mm, chemical and genetic perturbations
Publication: Krishnan MN et al., PMID 18690214

West Nile virus (WNV), and related flaviviruses such as tick-borne encephalitis, Japanese encephalitis, yellow fever and dengue viruses, constitute a significant global human health problem. However, our understanding of the molecular interaction of such flaviviruses with mammalian host cells is limited. WNV encodes only 10 proteins, implying that it may use many cellular proteins for infection. WNV enters the cytoplasm through pH-dependent endocytosis, undergoes cycles of translation and replication, assembles progeny virions in association with endoplasmic reticulum, and exits along the secretory pathway. RNA interference (RNAi) presents a powerful forward genetics approach to dissect virus-host cell interactions. Here we report the identification of 305 host proteins that affect WNV infection, using a human-genome-wide RNAi screen. Functional clustering of the genes revealed a complex dependence of this virus on host cell physiology, requiring a wide variety of molecules and cellular pathways for successful infection. We further demonstrate a requirement for the ubiquitin ligase CBLL1 in WNV internalization, a post-entry role for the endoplasmic-reticulum-associated degradation pathway in viral infection, and the monocarboxylic acid transporter MCT4 as a viral replication resistance factor. By extending this study to dengue virus, we show that flaviviruses have both overlapping and unique interaction strategies with host cells. This study provides a comprehensive molecular portrait of WNV-human cell interactions that forms a model for understanding single plus-stranded RNA virus infection, and reveals potential antiviral targets.

KRISHNAN_FURIN_TARGETS_DN
Genes down-regulated in naive T lymphocytes lacking FURIN: Cre-Lox knockout of FURIN in CD4+ cells. Source: Fig. 3bS.
11 genes: Apol9b, Kcnip2, Lepr, Ncmap, Oplah, Ptgr2, Rpf1, Senp8, Tspan9, Zfp385c, Zfp706

KRISHNAN_FURIN_TARGETS_UP
Genes up-regulated in naive T lymphocytes lacking FURIN: Cre-Lox knockout of FURIN in CD4+ cells. Source: Fig. 3bS.
13 genes: Dtl, Fos, H3f3b, Hspa1a, Hspa8, Ighg2c, Iigp1, Jun, Mgarp, Ngp, S100a3, Tgm2, Trp53inp2
